Organism: Rattus norvegicus
Source: Rat Genome Database disease ontology annotations
Evidence codes: IDA direct assay; IEP expression pattern; IMP mutant phenotype; ISO sequence orthology

Genes annotated directly (32):
- Hspa5 (heat shock protein family A (Hsp70) member 5): IEP PMID:32416216
- Epas1 (endothelial PAS domain protein 1): IEP PMID:32416216
- Ren (renin): IEP PMID:32416216
- Fn1 (fibronectin 1): IEP PMID:32416216
- Vcam1 (vascular cell adhesion molecule 1): IEP PMID:32626927
- Vim (vimentin): IEP PMID:32416216
- Hif3a (hypoxia inducible factor 3 subunit alpha): IEP PMID:32416216
- Vegfa (vascular endothelial growth factor A): IEP PMID:32416216
- Fadd (Fas associated via death domain): treatment, IEP PMID:26769958
- Agtr1a (angiotensin II receptor, type 1a): IEP PMID:32416216
- Bcl2 (BCL2, apoptosis regulator): treatment, IDA PMID:26769958
- Cyp1a1 (cytochrome P450, family 1, subfamily a, polypeptide 1): IEP PMID:32416216
- Il1b (interleukin 1 beta): IEP PMID:32626927
- Becn1 (beclin 1): IEP PMID:24990154
- Ace (angiotensin I converting enzyme): IEP PMID:24036592
- Bax (BCL2 associated X, apoptosis regulator): treatment, IEP PMID:26769958
- Hk2 (hexokinase 2): IEP PMID:24525799
- Map1lc3a (microtubule-associated protein 1 light chain 3 alpha): IEP PMID:24990154
- Ccl2 (C-C motif chemokine ligand 2): IEP PMID:32626927
- Bnip3 (BCL2 interacting protein 3): IEP PMID:24990154
- Tlr4 (toll-like receptor 4): treatment, IMP PMID:32626927
- Icam1 (intercellular adhesion molecule 1): IEP PMID:32626927
- Agt (angiotensinogen): IEP PMID:24036592
- Hif1a (hypoxia inducible factor 1 subunit alpha): IEP PMID:32416216
- Rela (RELA proto-oncogene, NF-kB subunit): IEP PMID:32416216; IEP PMID:32626927
- Tnf (tumor necrosis factor): IEP PMID:32626927
- Lpl (lipoprotein lipase): treatment, IEP PMID:29968701
- Ins2 (insulin 2): ISO PMID:23709585
- Hk1 (hexokinase 1): IEP PMID:24525799
- Arnt (aryl hydrocarbon receptor nuclear translocator): IEP PMID:32416216
- Pck1 (phosphoenolpyruvate carboxykinase 1): IEP PMID:32416216
- Ahr (aryl hydrocarbon receptor): IEP PMID:32416216

Disease: Chronic Intermittent Hypoxia
This condition involves repetitive cycles of hypoxia and normoxia, which resembles the fluctuation of oxygen saturation in obstructive sleep apnea.
Identifier: DOID:9000288
Synonyms: CIH
Parent terms: is a Brain Hypoxia
